germ-line stem cell population maintenance
Canis lupus familiaris, Gene Ontology annotations

Any process by which an organism or tissue maintains a population of germ-line stem cells.

Identifier: GO:0030718
Parent terms: is a stem cell population maintenance
Aspect: biological process
Evidence codes: IEA electronic annotation

Genes annotated directly (2):
- NANOS2 (nanos C2HC-type zinc finger 2): involved in, IEA
- PIWIL2 (piwi like RNA-mediated gene silencing 2): involved in, IEA
